Organism: Homo sapiens
Source: Human Phenotype Ontology gene annotations

Genes with this phenotype in their diseases (15):
- COPG1 (coat protein complex I subunit gamma 1): immunodeficiency 128 (OMIM:620983, 4/4)
- DCLRE1C (DNA cross-link repair 1C): Omenn syndrome (OMIM:603554, 1/1)
- IL2RA (interleukin 2 receptor subunit alpha): immunodeficiency due to CD25 deficiency (OMIM:606367, 1/1)
- ITPR3 (inositol 1,4,5-trisphosphate receptor type 3): immunodeficiency 133 (OMIM:621254, 2/3)
- JAK3 (Janus kinase 3): T-B+ severe combined immunodeficiency due to JAK3 deficiency (OMIM:600802, 4/4)
- KNSTRN (kinetochore localized astrin (SPAG5) binding protein): Combined immunodeficiency with facio-oculo-skeletal anomalies (ORPHA:221139, frequent)
- MALT1 (MALT1 paracaspase): combined immunodeficiency due to MALT1 deficiency (OMIM:615468, 2/2)
- PIK3CD (phosphatidylinositol-4,5-bisphosphate 3-kinase catalytic subunit delta): Combined immunodeficiency with facio-oculo-skeletal anomalies (ORPHA:221139, frequent)
- RAC2 (Rac family small GTPase 2): immunodeficiency 73b with defective neutrophil chemotaxis and lymphopenia (OMIM:618986, 2/3)
- RAG1 (recombination activating 1): Omenn syndrome (OMIM:603554, 1/1)
- RAG2 (recombination activating 2): Omenn syndrome (OMIM:603554, 1/1)
- SLF2 (SMC5/6 complex localization factor 2): Atelis syndrome 1 (OMIM:620184, 1/7)
- STAT1 (signal transducer and activator of transcription 1): autoimmune enteropathy and endocrinopathy - susceptibility to chronic infections syndrome (OMIM:614162, 2/2)
- TNFRSF9 (TNF receptor superfamily member 9): immunodeficiency 109 with lymphoproliferation (OMIM:620282, 2/2)
- ZAP70 (zeta chain of T cell receptor associated protein kinase 70): combined immunodeficiency due to ZAP70 deficiency (OMIM:269840, 2/2)

Genes in whose patients this phenotype was looked for and not seen (1):
- MCM10 (minichromosome maintenance 10 replication initiation factor): immunodeficiency 80 with or without congenital cardiomyopathy (OMIM:619313, 0/1)

Phenotype: Decreased anti-CD3/28-induced T-cell proliferation
Abnormal decrease of T cell proliferation in response to anti-CD3/28 stimulation. This is commonly measured through intracellular expression of Ki67, decreasing surface expression of carboxyfluorescein diacetate (CFSE), or 3H-thymidine incorporation. Length of incubation and strength of stimulation may vary between laboratories.
Identifier: HP:0031382
Synonyms: Decreased lymphocyte proliferation in response to anti-CD3; Defective lymphocyte proliferation to anti-CD3; Defective proliferation of lymphocytes following anti-CD3 stimulation
Parent terms: is a Decreased mitogen-induced T-cell proliferation
